Organism: Rattus norvegicus
Source: Gene Ontology annotations
Aspect: molecular function
Evidence codes: IEA electronic annotation; ISO sequence orthology; ISS sequence or structural similarity

Genes annotated directly (5):
- Hmgb1 (high mobility group box 1): enables, ISO
- Cxcr3: enables, ISS; ISO
- Ackr5: enables, ISS; ISO
- Ackr3: enables, ISS; IEA; ISO
- Cxcr6: enables, ISO

Further genes annotated to more specific terms (3):
A2m, Cxcr1, Cxcr2

GO term: C-X-C chemokine binding
Binding to a C-X-C chemokine; C-X-C chemokines have a single amino acid between the first two cysteines of the characteristic four cysteine motif.
Identifier: GO:0019958
Parent terms: is a chemokine binding
Child terms with annotated genes: interleukin-8 binding (3)
